# dTDP biosynthetic process

Organism: Rattus norvegicus
Source: Gene Ontology annotations
Aspect: biological process
Evidence codes: IBA biological aspect of ancestor; IDA direct assay; IEA electronic annotation; ISO sequence orthology

The chemical reactions and pathways resulting in the formation of dTDP, deoxyribosylthymine diphosphate (2'-deoxyribosylthymine5'-diphosphate).

Genes annotated directly (2):
- Cmpk2 (cytidine/uridine monophosphate kinase 2): involved in, IDA PMID:192455; IBA
- Dtymk (deoxythymidylate kinase): acts upstream of or within, ISO | involved in, IDA PMID:220041; IEA; ISO

Identifier: GO:0006233
Synonyms: dTDP anabolism; dTDP biosynthesis; dTDP formation; dTDP synthesis
Parent terms: is a pyrimidine deoxyribonucleoside diphosphate biosynthetic process; is a pyrimidine deoxyribonucleotide biosynthetic process; is a dTDP metabolic process
